copper ion import
Schizosaccharomyces pombe, Gene Ontology annotations

The directed movement of copper ions into a cell or organelle.

Identifier: GO:0015677
Synonyms: copper ion uptake
Parent terms: is a copper ion transport
Aspect: biological process
Evidence codes: IBA biological aspect of ancestor

Genes annotated directly (3):
- ctr4 (Cu(2+) transporter complex subunit Ctr4): involved in, IBA
- ctr5 (Cu transporter complex subunit Ctr5): involved in, IBA
- ctr6 (Cu transporter Ctr6): involved in, IBA
